regulation of centrosome cycle
Sus scrofa, Gene Ontology annotations

Any process that modulates the frequency, rate or extent of the centrosome cycle, the processes of centrosome duplication and separation.

Identifier: GO:0046605
Parent terms: is a regulation of cell cycle process; is a regulation of microtubule-based process; is a regulation of cellular component organization
Regulates: regulates centrosome cycle
Child terms with annotated genes: regulation of centrosome duplication (34); negative regulation of centrosome cycle (8)
Aspect: biological process
Evidence codes: IBA biological aspect of ancestor; IEA electronic annotation

Genes annotated directly (4):
- ATF5 (activating transcription factor 5): involved in, IEA
- MARK4 (microtubule affinity regulating kinase 4): involved in, IEA
- SAXO6 (stabilizer of axonemal microtubules 6): involved in, IBA
- WDR62 (WD repeat domain 62): involved in, IBA

Further genes annotated to more specific terms (33):
ALMS1, C14H10orf90, CCDC15, CCNF, CDK5RAP2, CENATAC, CEP120, CEP131, CEP295, CEP76, CHMP1A, CHMP2A, CHMP2B, CHMP5, CHORDC1, CPAP, FBXW5, GEN1, KAT2A, KAT2B, NAT10, NPM1, NUP62, PKHD1, POC1B,
PPP1R35, RBM14, ROCK2, SASS6, SPICE1, STIL, VPS4B, XRCC3
